Gene-disease associations from all sources, text mining included, DisGeNET
Organism: Homo sapiens

Waardenburg Syndrome, Type 4c: SOX10, POLR2F
Waldenstrom's disease: EPO, IBTK
Waldenstrom's macroglobulinaemia refractory: MTOR
Walleye Dermal Sarcoma: CDK8, PCNA, RACK1
Warburton Anyane Yeboa syndrome: BUB1, BUB1B, BUB3, TRIP13, CEP57
Warfarin syndrome: BGLAP, POSTN, EBP, ARSH
Warfarin-induced skin necrosis: PROC, PROS1
Warm autoimmune hemolytic anemia: IGHG3, SLC6A3, TNFSF13B, SIRPA
Wasting Disease, Chronic: PRNP, TBATA
Water Intoxication: OXT, UTS2, AQP4, ACE, ITPR2
Water-Electrolyte Imbalance: PCP4
Watery diarrhoea: VIP, CFTR, SLC26A3, SLC10A2, SLC17A5
Weak extraocular muscles: NF2, PDGFB, SMARCB1, SUFU
Weakness due to upper motor neuron dysfunction: CAPN1
Weakness of muscles of respiration: JAG1, HNRNPA1, HNRNPA2B1, VCP
Weakness of orbicularis oculi muscle: TRNE, MYH7
Weakness worsened: CSF2, LAMC2
Weaver-Like Syndrome: EZH2, EED, SUZ12
Webbed penis: KLHL7, NACC1
Weber-Cockayne Syndrome: KRT5, KRT14, ITGB4, GALK1
Wegener's granulomatosis with renal involvement: PRTN3
Wegener-Like Granulomatosis: TAP2
Weil Disease: ACHE, ADA, BCHE
Weill-Marchesani Syndrome, Autosomal Dominant: FBN1, ADAMTS10, LTBP2
Weill-Marchesani Syndrome, Autosomal Recessive: ADAMTS10, FBN1, LTBP2
Weill-Marchesani syndrome: FBN1, ADAMTS10, LTBP2, ADAMTS17, MFAP1
Weill-Marchesani-Like Syndrome: ADAMTS17, CERS3, LTBP2, FBN1, ADAMTS10
Welander distal myopathy, Swedish type: TIA1, SQSTM1
Wells syndrome: IL5
West Nile Fever Meningitis: CCR5
West Nile Fever Meningoencephalitis: CCR5
West Nile Fever Myelitis: CCR5
Weyers acrofacial dysostosis: EVC2, EVC, CRMP1, TSC1
Whipple Disease: HLA-DRB1, RBM45, HSPD1, IL16, IRF4
Whispering dysphonia, hereditary: TUBB4A, ABCB6
Whistling appearance: MYH3
White Coat Hypertension: CD40LG, CST3, APLN, MIR155, MIR30A
White Sutton syndrome: POGZ
White mater abnormalities in the posterior periventricular region: NAGA
White scaling skin: CASP14, CHST8
